Organism: Homo sapiens
Source: Enrichr library Rummagene transcription factors
Set type: gene sets mined from supplementary tables of open-access papers
Resource: https://rummagene.com/

Genes (14):
ACOT13, ALDH3A2, ATP5MC1, CCL2, CTPS2, ESRRG, FANCL, HLA-DMB, IDH1, IRX3, NPL, PLA2G7, SDSL, SRSF7

Gene list: PMC10265544-supplementary Table 1.pdf-30-STAT1 STAT1
Study: PMC10265544
